# negative regulation of cell adhesion mediated by integrin

Organism: Homo sapiens
Source: miEAA, miRPathDB GO Biological process mature

microRNAs (9):
hsa-miR-182-5p, hsa-miR-183-5p, hsa-miR-96-5p, hsa-miR-145-5p, hsa-miR-23a-3p, hsa-miR-27b-3p, hsa-miR-27a-3p, hsa-miR-138-5p, hsa-miR-124-3p
